# pharyngeal arch (part 2 of 3)

Organism: Xenopus laevis
Source: Alliance of Genome Resources curated wild-type expression

One of a series of bony or cartilaginous arches that develop in the walls of the mouth cavity and pharynx of the embryo.

Genes expressed here, continued:
- fzd7.L: (NF stage 33 and 34, RNA in situ) PMID:10446283; (NF stage 35 and 36, RNA in situ) PMID:22028899; 5 more
- fzd8.L: (NF stage 35 and 36, RNA in situ) PMID:22028899
- gab1.L: (NF stage 32, RNA in situ) PMID:22196400
- gadd45a.S: (NF stage 32, RNA in situ) PMID:21854844
- gadd45b.L: (NF stage 32, RNA in situ) PMID:21854844
- gask1b.S: (NF stage 33 and 34, RNA in situ) PMID:18956345
- gata3.S: (NF stage 33 and 34, RNA in situ) PMID:10769228
- gdf11.L (growth differentiation factor 11, gene 1 L homeolog): (NF stage 31, RNA in situ) PMID:20807570
- gdf6.L: (NF stage 37 and 38, RNA in situ) PMID:32737436
- gdnf.L: (NF stage 24 to 33/34, RNA in situ) PMID:17049928; (NF stage 24, RNA in situ) PMID:17049928; 3 more
- gins1.S (GINS complex subunit 1 (Psf1 homolog) S homeolog): (NF stage 33 and 34, RNA in situ) PMID:15533822
- gins2.L: (NF stage 31 to 37/38, RNA in situ) PMID:15533822; (NF stage 33 and 34, RNA in situ) PMID:15533822; 1 more
- gins3.L: (NF stage 32 to 37/38, RNA in situ) PMID:15533822
- gipc2.S: (NF stage 33 and 34, RNA in situ) PMID:16914488
- gja1.L: (NF stage 37 and 38, RNA in situ) PMID:11578879
- gjc1.L: (NF stage 25, RNA in situ) PMID:12456713
- gli1.L: (NF stage 35 and 36, RNA in situ) PMID:16687448
- gli1.S: (NF stage 41, RNA in situ) PMID:12620982
- gli2.L: (NF stage 32, RNA in situ) PMID:30086335; (NF stage 33 and 34 to 35/36, RNA in situ) PMID:27320915; 1 more
- gli2.S: (NF stage 41, RNA in situ) PMID:12620982
- gli3.L: (NF stage 33 and 34, RNA in situ) PMID:19703558
- glis2.S: (NF stage 13 to 32, RNA in situ) PMID:11262234
- gnl3.L: (NF stage 13 to 29/30, RNA in situ) PMID:17000755
- got1.S: (NF stage 23, RNA in situ) PMID:19598125; (NF stage 35 and 36, RNA in situ) PMID:19598125; 1 more
- gpam.S: (NF stage 33 and 34, RNA in situ) PMID:22564474; (NF stage 32, RNA in situ) PMID:22564474; 1 more
- gpat3.L: (NF stage 33 and 34, RNA in situ) PMID:22564474
- gpat4.L: (NF stage 33 and 34, RNA in situ) PMID:22564474
- gpr4l.2.L: (NF stage 22 to 44, RNA in situ) PMID:16278889
- gpr4l.2.S: (NF stage 24, RNA in situ) PMID:15298682
- greb1.L: (NF stage 28 to 52, RNA in situ) PMID:21282601
- grem1.L (gremlin 1, DAN family BMP antagonist L homeolog): (NF stage 32, RNA in situ) PMID:18570684
- gsc.L (goosecoid homeobox L homeolog): (NF stage 37 and 38, RNA in situ) PMID:11076758
- gsc.S (goosecoid homeobox S homeolog): (NF stage 33 and 34 to 37/38, RNA in situ) PMID:25446275
- gskip.L: (NF stage 32, RNA in situ) PMID:24155242
- gsto1.S: (NF stage 29 and 30, RNA in situ) PMID:15763213
- gtpbp2.L: (NF stage 35 and 36, RNA in situ) PMID:24858484
- h2ax.S: (NF stage 33 and 34, RNA in situ) PMID:20639511
- h3-3b.S: (NF stage 28, RNA in situ) PMID:22813747; (NF stage 29 and 30, RNA in situ) PMID:23318639
- h3-5.L: (NF stage 28, RNA in situ) PMID:15977180
- hace1.L: (NF stage 28 to 42, RNA in situ) PMID:27653971; (NF stage 28 to 40, RNA in situ) PMID:27653971
- hand1.L: (NF stage 33 and 34, RNA in situ) PMID:10906469; (NF stage 35 and 36, RNA in situ) PMID:22791896
- hand2.L: (NF stage 33 and 34, RNA in situ) PMID:10906469; (NF stage 29 and 30, RNA in situ) PMID:11084656; 12 more
- has2.S: (NF stage 28, RNA in situ) PMID:15053979; (NF stage 33 and 34, RNA in situ) PMID:18486123; 1 more
- hck.L (HCK proto-oncogene, Src family tyrosine kinase L homeolog): (NF stage 28, RNA in situ) PMID:19123139; (NF stage 28 to 31, RNA in situ) PMID:19123139
- hdac3.S: (NF stage 26 to 32, RNA in situ) PMID:28634230
- hdgf.L: (NF stage 35 and 36, RNA in situ) PMID:18094028
- hes4.S: (NF stage 26 to 28, RNA in situ) PMID:11703945
- hey1.S: (NF stage 32 to 35/36, RNA in situ) PMID:12454931; (NF stage 22 to 31, RNA in situ) PMID:12454931
- hhex.L: (NF stage 32, RNA in situ) PMID:10704867
- hhip.L: (NF stage 32, RNA in situ) PMID:15617676
- hif1a.L: (NF stage 28, RNA in situ) PMID:18303027; (NF stage 33 and 34, RNA in situ) PMID:18303027
- hipk1.L (homeodomain interacting protein kinase 1 L homeolog): (NF stage 25 to 35/36, RNA in situ) PMID:19183803; (NF stage 35 and 36, RNA in situ) PMID:19183803
- hltf.L: (NF stage 35 and 36, RNA in situ) PMID:14729263; (NF stage 28 to 35/36, RNA in situ) PMID:14729263
- hmg20a.L: (NF stage 33 and 34, RNA in situ) PMID:36709316
- hmga2.L: (NF stage 32, RNA in situ) PMID:18425117; (NF stage 26, RNA in situ) PMID:26806704; 1 more
- hmgb3.S: (NF stage 41, RNA in situ) PMID:20801111
- hmgn2.L: (NF stage 28, RNA in situ) PMID:15977180; (NF stage 28, RNA in situ) PMID:18687117
- hmmr.L: (NF stage 32, RNA in situ) PMID:20044037
- hmox1.L: (NF stage 37 and 38, RNA in situ) PMID:21069826; (NF stage 32, RNA in situ) PMID:21069826
- hnrnpa1.S: (NF stage 32, RNA in situ) PMID:18521943
- hnrnpc.L: (NF stage 32, RNA in situ) PMID:18521943
- hnrnpl.L: (NF stage 32, RNA in situ) PMID:18521943
- homez.L: (NF stage 28, RNA in situ) PMID:22001922
- hoxa1.L: (NF stage 26, RNA in situ) PMID:15930115; (NF stage 29 and 30, RNA in situ) PMID:15930115
- hoxa11.S: (NF stage 32, RNA in situ) PMID:11472855
- hoxa13.S (homeobox A13 S homeolog): (NF stage 32, RNA in situ) PMID:11472855
- hoxa2.L: (NF stage 28 to 44, RNA in situ) PMID:11076758; (NF stage 29 and 30, RNA in situ) PMID:16222714; 3 more
- hoxa3.S: (NF stage 32, RNA in situ) PMID:23172757; (NF stage 33 and 34, RNA in situ) PMID:23172757; 1 more
- hoxb1.L: (NF stage 28, RNA in situ) PMID:7813770; (NF stage 26 to 29/30, RNA in situ) PMID:15930115
- hoxb2.S: (NF stage 24, RNA in situ) PMID:15930115; (NF stage 29 and 30, RNA in situ) PMID:16222714; 1 more
- hoxb3.S: (NF stage 27, RNA in situ) PMID:7813770
- hoxb4.S (homeobox B4 S homeolog): (NF stage 28, RNA in situ) PMID:11960701; (NF stage 27, RNA in situ) PMID:15031117; 1 more
- hoxb5.L (homeobox B5 L homeolog): (NF stage 29 and 30, RNA in situ) PMID:28791673
- hoxb5.S: (NF stage 31 to 32, RNA in situ) PMID:7813770; (NF stage 29 and 30, RNA in situ) PMID:28791673
- hoxb7.S: (NF stage 31 to 32, RNA in situ) PMID:7813770
- hoxc6.S: (NF stage 27, RNA in situ) PMID:19235717
- hoxd1.S: (NF stage 26, RNA in situ) PMID:15031117; (NF stage 26 to 29/30, RNA in situ) PMID:15930115
- hoxd3.L: (NF stage 32, RNA in situ) PMID:20209433; (NF stage 22, RNA in situ) PMID:15930115
- hoxd4.L: (NF stage 22, RNA in situ) PMID:15930115
- hspa9.L: (NF stage 31, RNA in situ) PMID:26335666; (NF stage 35 and 36, RNA in situ) PMID:26335666; 2 more
- hspd1.S: (NF stage 32, RNA in situ) PMID:18570684
- htra1.S: (NF stage 26, RNA in situ) PMID:17681134
- hunk.L: (NF stage 29 and 30, RNA in situ) PMID:16790480
- id2.L: (NF stage 37 and 38 to 39, RNA in situ) PMID:15242799; (NF stage 37 and 38, RNA in situ) PMID:14651922; 1 more
- id3.L: (NF stage 28, RNA in situ) PMID:11841478; (NF stage 28, RNA in situ) PMID:7734394; 3 more
- id4.S: (NF stage 37 and 38, RNA in situ) PMID:14651922
- idh2.L: (NF stage 29 and 30, RNA in situ) PMID:17651506
- idh2.S: (NF stage 29 and 30, RNA in situ) PMID:17651506
- ier2.S: (NF stage 29 and 30, RNA in situ) PMID:22252488; (NF stage 25, RNA in situ) PMID:22252488
- igf2bp3.L: (NF stage 26, RNA in situ) PMID:10525193; (NF stage 42 to 45, RNA in situ) PMID:10525192; 5 more
- ihh.S: (NF stage 28, RNA in situ) PMID:7671800
- ilk.S: (NF stage 25 to 44, RNA in situ) PMID:15773899; (NF stage 25, RNA in situ) PMID:15773899
- inka1.S: (NF stage 25, RNA in situ) PMID:17314132
- ino80.L (INO80 complex ATPase subunit L homeolog): (NF stage 32, RNA in situ) PMID:14729263; (NF stage 28 to 35/36, RNA in situ) PMID:14729263
- insr.L: (NF stage 37 and 38, RNA in situ) PMID:10446274
- ints13.L: (NF stage 22, RNA in situ) PMID:36229431; (NF stage 28, RNA in situ) PMID:36229431
- ipo5.L: (NF stage 23 to 29/30, RNA in situ) PMID:10906471; (NF stage 29 and 30, RNA in situ) PMID:10906471
- ipo5.S: (NF stage 29 and 30, RNA in situ) PMID:10906471; (NF stage 23, RNA in situ) PMID:10906471; 1 more
- ipo7.L: (NF stage 29 and 30, RNA in situ) PMID:10906471; (NF stage 27 to 28, RNA in situ) PMID:10906471
- irs1.L: (NF stage 40, RNA in situ) PMID:21574211; (NF stage 28, RNA in situ) PMID:21574211; 2 more
- irx1.L: (NF stage 35 and 36, RNA in situ) PMID:18715948; (NF stage 35 and 36, RNA in situ) PMID:17875669; 3 more
- irx2.L: (NF stage 35 and 36, RNA in situ) PMID:17875669; (NF stage 35 and 36 to 37/38, RNA in situ) PMID:18715948; 1 more
- irx3.L: (NF stage 26, RNA in situ) PMID:19268445; (NF stage 35 and 36, RNA in situ) PMID:18715948; 1 more
- irx4.L: (NF stage 26, RNA in situ) PMID:19268445
- irx5.L: (NF stage 26, RNA in situ) PMID:19268445; (NF stage 22 to 44, RNA in situ) PMID:18472403
- isl1.S: (NF stage 27, RNA in situ) PMID:19235717
- ism1.L: (NF stage 29 and 30, RNA in situ) PMID:12128218; (NF stage 33 and 34, RNA in situ) PMID:29162626; 4 more
- itga3.S: (NF stage 27 to 29/30, RNA in situ) PMID:8404528
- itgb1.L: (NF stage 28, RNA in situ) PMID:7693527; (NF stage 25, RNA in situ) PMID:7693527
- jag1.L: (NF stage 32 to 35/36, RNA in situ) PMID:12454931; (NF stage 33 and 34, RNA in situ) PMID:12454931
- jmjd6.L: (NF stage 28, RNA in situ) PMID:26157142; (NF stage 29 and 30, RNA in situ) PMID:26157142
- kansl2.S: (NF stage 29 and 30, RNA in situ) PMID:15893974
- kazn.S: (NF stage 25 to 29/30, RNA in situ) PMID:22028074
- kcnab2.L: (NF stage 35 and 36, RNA in situ) PMID:10594054; (NF stage 29 and 30, RNA in situ) PMID:10594054; 1 more
- kcnip1.L: (NF stage 1 to 35/36, RNA in situ) PMID:25499267
- kcnq1.L: (NF stage 11 to 28, RNA in situ) PMID:18931301
- kdm2b.L: (NF stage 26, RNA in situ) PMID:26327321; (NF stage 29 and 30, RNA in situ) PMID:26327321
- kdr.L: (NF stage 32, RNA in situ) PMID:20235229; (NF stage 29 and 30, RNA in situ) PMID:20235229; 5 more
- khdrbs1.S: (NF stage 32, RNA in situ) PMID:18521943
- khsrp.L: (NF stage 24 to 66, RNA in situ) PMID:16527256
- kidins220.L: (NF stage 35 and 36, RNA in situ) PMID:24307304
- kif11.L: (NF stage 27, RNA in situ) PMID:24357413
- kirrel1.L: (NF stage 35 and 36, RNA in situ) PMID:20431116
- klf11.L: (NF stage 40, RNA in situ) PMID:26198170; (NF stage 32, RNA in situ) PMID:26198170
- klf17.L: (NF stage 32, RNA in situ) PMID:26198170
- klf5.L: (NF stage 33 and 34, RNA in situ) PMID:26198170
- klf6.L: (NF stage 39, RNA in situ) PMID:26198170; (NF stage 35 and 36, RNA in situ) PMID:26198170
- klf8.L: (NF stage 32, RNA in situ) PMID:26198170
- klhl25.L: (NF stage 24 to 32, RNA in situ) PMID:12972004
- kmt2d.L: (NF stage 29 and 30, RNA in situ) PMID:30980591; (NF stage 28, RNA in situ) PMID:30980591
- kmt5b.L: (NF stage 28, RNA in situ) PMID:23382689
- krt18.L: (NF stage 28, RNA in situ) PMID:15977180
- krt70.S: (NF stage 37 and 38, RNA in situ) PMID:21069826
- larp6.L: (NF stage 29 and 30, RNA in situ) PMID:28344782
- lbx1.L: (NF stage 35 and 36 to 66, RNA in situ) PMID:24662046
- lef1.L: (NF stage 31, RNA in situ) PMID:9739131
- lemd3.S (LEM domain containing 3 S homeolog): (NF stage 27, RNA in situ) PMID:12642484
- lfng.L (LFNG O-fucosylpeptide 3-beta-N-acetylglucosaminyltransferase L homeolog): (NF stage 29 and 30, RNA in situ) PMID:9533951
- lgals9.L: (NF stage 27 to 31, RNA in situ) PMID:22826267
- lhx8.L: (NF stage 40, RNA in situ) PMID:12204256
- lmo4.2.L: (NF stage 33 and 34, RNA in situ) PMID:19681139
- lmo4.S: (NF stage 24, RNA in situ) PMID:22119055; (NF stage 28, RNA in situ) PMID:22119055
- LOC108705066: (NF stage 33 and 34, RNA in situ) PMID:10603345
- lox.L: (NF stage 29 and 30, RNA in situ) PMID:16316412
- lpar2.S: (NF stage 28, RNA in situ) PMID:25002680; (NF stage 25, RNA in situ) PMID:25002680
- lrig3.S: (NF stage 24 to 25, RNA in situ) PMID:18287203; (NF stage 28, RNA in situ) PMID:18287203; 1 more
- lrp5.L: (NF stage 35 and 36, RNA in situ) PMID:12204281
- lrp6.L: (NF stage 28, RNA in situ) PMID:12204281
- lrpap1.L: (NF stage 35 and 36, RNA in situ) PMID:29877571; (NF stage 31, RNA in situ) PMID:29877571
- lrrc8a.L: (NF stage 33 and 34, RNA in situ) PMID:21282601
- lrrn1.L: (NF stage 28, RNA in situ) PMID:15893974
- lrrn1l.L: (NF stage 37 and 38, RNA in situ) PMID:15254896; (NF stage 24, RNA in situ) PMID:15254896
- lyn.L: (NF stage 28 to 31, RNA in situ) PMID:19123139; (NF stage 28, RNA in situ) PMID:19123139
- mab21l2.L: (NF stage 29 and 30, RNA in situ) PMID:15613244; (NF stage 32 to 37/38, RNA in situ) PMID:11162683
- mab21l3.S: (NF stage 35 and 36, RNA in situ) PMID:21069826
- mafb.S (v-maf avian musculoaponeurotic fibrosarcoma oncogene homolog B S homeolog): (NF stage 35 and 36, RNA in situ) PMID:21069826
- mapk15.L: (NF stage 33 and 34, RNA in situ) PMID:25823377
- mapk8.L: (NF stage 29 and 30, RNA in situ) PMID:15708567
- mat2a.L: (NF stage 10 to 44, RNA in situ) PMID:15465491
- mbd3.S (methyl-CpG binding domain protein 3 S homeolog): (NF stage 33 and 34, RNA in situ) PMID:15063177
- mcc.L: (NF stage 35 and 36, RNA in situ) PMID:25183869; (NF stage 25, RNA in situ) PMID:25183869
- mcrs1.L: (NF stage 28, RNA in situ) PMID:21089078
- mdk.L: (NF stage 28, RNA in situ) PMID:7677748
- mecom.L: (NF stage 28, RNA in situ) PMID:15905132; (NF stage 25, RNA in situ) PMID:15905132; 4 more
- med27.L: (NF stage 29 and 30, RNA in situ) PMID:12112470
- mef2c.L (MADS box transcription enhancer factor 2, polypeptide C (myocyte enhancer factor 2C) L homeolog): (NF stage 29 and 30, RNA in situ) PMID:19389348; (NF stage 33 and 34 to 66, RNA in situ) PMID:25446275; 2 more
- mef2d.S: (NF stage 40, RNA in situ) PMID:19389348; (NF stage 29 and 30, RNA in situ) PMID:19660447; 1 more
- meis1.S: (NF stage 25, RNA in situ) PMID:11960001
- mex3b.L: (NF stage 22 to 44, RNA in situ) PMID:19542354
- mfap2.L: (NF stage 24, RNA in situ) PMID:24360908
- midn.L: (NF stage 29 and 30, RNA in situ) PMID:20503379
- mief1.S: (NF stage 23 to 25, RNA in situ) PMID:24155242; (NF stage 35 and 36 to 37/38, RNA in situ) PMID:24155242; 1 more
- mig30.L: (NF stage 39, RNA in situ) PMID:16894599; (NF stage 31, RNA in situ) PMID:16894599; 1 more
- mkln1.L: (NF stage 33 and 34, RNA in situ) PMID:35543155
- mlec.S: (NF stage 41, RNA in situ) PMID:18524852
- mmp1.S (matrix metallopeptidase 1 S homeolog): (NF stage 45, RNA in situ) PMID:11357192
- mmp11.L: (NF stage 33 and 34 to 35/36, RNA in situ) PMID:11128570; (NF stage 32, RNA in situ) PMID:11357192; 1 more
- mmp13.S (matrix metallopeptidase 13 S homeolog): (NF stage 33 and 34 to 35/36, RNA in situ) PMID:11128570
- mmp13l.S: (NF stage 61, RNA in situ) PMID:9806770
- mmp2.S: (NF stage 32 to 35/36, RNA in situ) PMID:15975939
- mmp9.S: (NF stage 57 to 61, RNA in situ) PMID:16681648
- msc.L: (NF stage 35 and 36, RNA in situ) PMID:26042028; (NF stage 33 and 34, RNA in situ) PMID:26042028
- msx1.L: (NF stage 21 to 22, RNA in situ) PMID:15223346; (NF stage 33 and 34, RNA in situ) PMID:19322766; 3 more
- mt-cyb: (NF stage 29 and 30, RNA in situ) PMID:19347954
- mt4.L: (NF stage 37 and 38, RNA in situ) PMID:10610032
- mtor.L: (NF stage 37 and 38, RNA in situ) PMID:21069826
- mtss1.2.L: (NF stage 28, RNA in situ) PMID:21471152; (NF stage 35 and 36, RNA in situ) PMID:21471152; 1 more
- musk.S: (NF stage 28, RNA in situ) PMID:10051737
- mybl2.S: (NF stage 28, RNA in situ) PMID:10187816
- myc.L (MYC proto-oncogene, bHLH transcription factor L homeolog): (NF stage 27 to 28, RNA in situ) PMID:18469221
- myc.S: (NF stage 28, RNA in situ) PMID:10373021
- myf5.L: (NF stage 26, RNA in situ) PMID:19123125; (NF stage 28, RNA in situ) PMID:16339190; 8 more
- myf6.L: (NF stage 31 to 32, RNA in situ) PMID:20209434; (NF stage 40, RNA in situ) PMID:22434732
- myh11.S: (NF stage 37 and 38, RNA in situ) PMID:18855898
- myh2.L: (NF stage 40, RNA in situ) PMID:22434732
- myh9.L: (NF stage 28, RNA in situ) PMID:15977180
- myo10.L: (NF stage 19, RNA in situ) PMID:19718754; (NF stage 20 to 24, RNA in situ) PMID:19718754; 2 more
- myo1d.L: (NF stage 29 and 30, RNA in situ) PMID:19382939; (NF stage 12 to 29/30, RNA in situ) PMID:19382939
- myod1.S: (NF stage 29 and 30, RNA in situ) PMID:23213419; (NF stage 33 and 34 to 35/36, RNA in situ) PMID:26042028; 2 more
- myog.L: (NF stage 40, RNA in situ) PMID:22434732; (NF stage 33 and 34 to 35/36, RNA in situ) PMID:26042028; 1 more
- nap1l1.S: (NF stage 28, RNA in situ) PMID:14550533; (NF stage 26, RNA in situ) PMID:14550533
- nasp.S (nuclear autoantigenic sperm protein (histone-binding) S homeolog): (NF stage 29 and 30, RNA in situ) PMID:15614765
- nbl1.L: (NF stage 37 and 38, RNA in situ) PMID:11520677; (NF stage 29 and 30 to 37/38, RNA in situ) PMID:11520677
- ncam1.S: (NF stage 35 and 36, RNA in situ) PMID:22691402
- ncor2.S: (NF stage 32, RNA in situ) PMID:16500640
- nde1.L: (NF stage 26, RNA in situ) PMID:11163258
- ndrg1.L: (NF stage 22 to 26, RNA in situ) PMID:12915320
- nek2l.S: (NF stage 33 and 34, RNA in situ) PMID:21282601
- nemp1.S: (NF stage 28, RNA in situ) PMID:19167377
- net1.L: (NF stage 24, RNA in situ) PMID:15008826
- neurod1.S: (NF stage 33 and 34, RNA in situ) PMID:19703558
- nf2.S: (NF stage 40, RNA in situ) PMID:26344136
- nipsnap1.L: (NF stage 32, RNA in situ) PMID:21896182; (NF stage 35 and 36, RNA in situ) PMID:21896182
- nkx2-1.L: (NF stage 32 to 35/36, RNA in situ) PMID:22791896; (NF stage 28 to 32, RNA in situ) PMID:22791896
- nkx2-5.L: (NF stage 37 and 38, RNA in situ) PMID:16728474; (NF stage 15 to 27, RNA in situ) PMID:15673566
- nkx3-1.L: (NF stage 37 and 38, RNA in situ) PMID:11076758; (NF stage 37 and 38, RNA in situ) PMID:16222714
- nkx3-2.L: (NF stage 37 and 38, RNA in situ) PMID:29942645
- nkx3-2.S: (NF stage 33 and 34, RNA in situ) PMID:25446275; (NF stage 35 and 36, RNA in situ) PMID:15229177; 3 more
- nlk.L: (NF stage 35 and 36, RNA in situ) PMID:12047350; (NF stage 29 and 30, RNA in situ) PMID:12047350
- nme2.L: (NF stage 16 to 28, RNA in situ) PMID:9496785; (NF stage 28 to 35/36, RNA in situ) PMID:9496785; 1 more
- nme4.L: (NF stage 32, RNA in situ) PMID:19123928; (NF stage 35 and 36, RNA in situ) PMID:19123928
- nog.L: (NF stage 28, RNA in situ) PMID:15567718; (NF stage 25, RNA in situ) PMID:27389985; 1 more
- nog4.L: (NF stage 25, RNA in situ) PMID:27389985
- nono.L: (NF stage 35 and 36, RNA in situ) PMID:22252489
- nop14.L: (NF stage 35 and 36 to 37/38, RNA in situ) PMID:24155242; (NF stage 32, RNA in situ) PMID:24155242; 1 more
- not.S: (NF stage 29 and 30, RNA in situ) PMID:11944942
- notch1.S: (NF stage 29 and 30, RNA in situ) PMID:12967562
- notum.L: (NF stage 35 and 36, RNA in situ) PMID:25771893
- nphs1.S: (NF stage 29 and 30, RNA in situ) PMID:16872594
- npr1.L: (NF stage 32, RNA in situ) PMID:37162198
- npr2.L: (NF stage 28, RNA in situ) PMID:37162198
- nr2f2.L: (NF stage 37 and 38, RNA in situ) PMID:8652410
- nr6a1.S: (NF stage 21, RNA in situ) PMID:9025060
- nrf1.S (nuclear respiratory factor 1 S homeolog): (NF stage 29 and 30, RNA in situ) PMID:20503379
- nrp1.L: (NF stage 27, RNA in situ) PMID:18985750; (NF stage 24, RNA in situ) PMID:18985750
- nuak1.L: (NF stage 29 and 30, RNA in situ) PMID:16790480
- nubp1.L: (NF stage 29 and 30, RNA in situ) PMID:23685253
- nucleolin.L: (NF stage 32, RNA in situ) PMID:35041640; (NF stage 25, RNA in situ) PMID:35041640
- numbl.L: (NF stage 11 to 29/30, RNA in situ) PMID:24125469
- nup188.S: (NF stage 33 and 34, RNA in situ) PMID:21282601
- nup93.L: (NF stage 33 and 34, RNA in situ) PMID:8952061
- obscn.L: (NF stage 27, RNA in situ) PMID:22826267
- odc1.L: (NF stage 33 and 34, RNA in situ) PMID:11287202
- olfm4.L (olfactomedin 4 L homeolog): (NF stage 28, RNA in situ) PMID:15893974
- opa1.L: (NF stage 29 and 30, RNA in situ) PMID:28663132
- osgep.L (O-sialoglycoprotein endopeptidase L homeolog): (NF stage 40, RNA in situ) PMID:34619372; (NF stage 29 and 30, RNA in situ) PMID:34619372
- otub1.L (OTU deubiquitinase, ubiquitin aldehyde binding 1 L homeolog): (NF stage 32, RNA in situ) PMID:22196400
- p2rx1.L: (NF stage 33 and 34 to 37/38, RNA in situ) PMID:31402854
- pa2g4.L: (NF stage 28, RNA in situ) PMID:21089078
- pafah1b1.S: (NF stage 29 and 30, RNA in situ) PMID:22507908
- pak1.S: (NF stage 37 and 38, RNA in situ) PMID:10794083; (NF stage 35 and 36, RNA in situ) PMID:10794083; 3 more
- parn.L: (NF stage 32, RNA in situ) PMID:28096217
- pax1.S: (NF stage 37 and 38, RNA in situ) PMID:19618470; (NF stage 35 and 36, RNA in situ) PMID:23401059; 3 more
- pax2.L: (NF stage 33 and 34 to 35/36, RNA in situ) PMID:23362348; (NF stage 33 and 34, RNA in situ) PMID:25651461; 9 more
- pax9.L: (NF stage 33 and 34, RNA in situ) PMID:26010523
- pbx1.S: (NF stage 26, RNA in situ) PMID:11960001; (NF stage 28, RNA in situ) PMID:11960001
- pcdh18.L: (NF stage 25, RNA in situ) PMID:20692252; (NF stage 31, RNA in situ) PMID:20692252; 1 more
- pcdh7.L: (NF stage 28, RNA in situ) PMID:9512415; (NF stage 28, RNA in situ) PMID:16426602
- pcdh8l.S: (NF stage 28, RNA in situ) PMID:21663658; (NF stage 25, RNA in situ) PMID:28870996; 1 more
- pcgf2.S: (NF stage 37 and 38, RNA in situ) PMID:20667918
- pcna.S: (NF stage 37 and 38, RNA in situ) PMID:15533822; (NF stage 37 and 38, RNA in situ) PMID:25496965
- pcnx1.L (pecanex 1 L homeolog): (NF stage 32, RNA in situ) PMID:22196400
- pcsk5.S: (NF stage 28 to 29/30, RNA in situ) PMID:15844195
- pdgfra.L: (NF stage 29 and 30 to 33/34, RNA in situ) PMID:27389986; (NF stage 27, RNA in situ) PMID:7655077
- pdik1l.S: (NF stage 32, RNA in situ) PMID:21896182
- pdzrn3.L: (NF stage 28, RNA in situ) PMID:26934292
- per1.L: (NF stage 27 to 28, RNA in situ) PMID:18716681; (NF stage 37 and 38, RNA in situ) PMID:18716681
- pes1.S (pescadillo ribosomal biogenesis factor 1 S homeolog): (NF stage 29 and 30, RNA in situ) PMID:20503379
- pfdn6.L: (NF stage 33 and 34, RNA in situ) PMID:26009237
- pfdn6.S: (NF stage 27 to 29/30, RNA in situ) PMID:26009237; (NF stage 33 and 34 to 35/36, RNA in situ) PMID:26009237
- pgam5.L: (NF stage 35 and 36, RNA in situ) PMID:28506997
- pgat.L: (NF stage 35 and 36, RNA in situ) PMID:30910828
- phb1.L (prohibitin 1 L homeolog): (NF stage 28, RNA in situ) PMID:21062864
- phf20l1.L: (NF stage 28, RNA in situ) PMID:18472403
- pias1.L: (NF stage 28, RNA in situ) PMID:21780242
- pias2.L: (NF stage 28, RNA in situ) PMID:21780242
- pias3.L: (NF stage 28, RNA in situ) PMID:21780242
- pias4.L (protein inhibitor of activated STAT 4 L homeolog): (NF stage 25 to 37/38, RNA in situ) PMID:15496439; (NF stage 28, RNA in situ) PMID:21780242
- pim1.L: (NF stage 26 to 32, RNA in situ) PMID:28634230
- pitx3.L: (NF stage 27, RNA in situ) PMID:22826267; (NF stage 33 and 34 to 39, RNA in situ) PMID:16170783
- pjvk.L: (NF stage 37 and 38, RNA in situ) PMID:15254896; (NF stage 28, RNA in situ) PMID:15254896
- pkd2.L: (NF stage 35 and 36, RNA in situ) PMID:30428378
- plk4.L (polo like kinase 4 L homeolog): (NF stage 1 to 35/36, RNA in situ) PMID:26150138
- plxna1.L: (NF stage 28, RNA in situ) PMID:20946874
- pmp22.L: (NF stage 28, RNA in situ) PMID:25616247; (NF stage 35 and 36, RNA in situ) PMID:25616247; 1 more
- pou2f1.S: (NF stage 41, RNA in situ) PMID:7542467
- ppan.L (peter pan homolog L homeolog): (NF stage 35 and 36, RNA in situ) PMID:21558383; (NF stage 28, RNA in situ) PMID:21558383
- ppia.L: (NF stage 15 to 39, RNA in situ) PMID:15533818; (NF stage 26 to 39, RNA in situ) PMID:15533818

Identifier: XAO:0000096
Parent terms: is a multi-tissue structure; part of head; part of pharyngeal region
